Gene set: MP:0000153 rib bifurcation
Species: Mus musculus
Database: Enrichr library MGI Mammalian Phenotype 2017
Set type: genes associated with a phenotype

Genes (26):
Mks1, Mesp2, Tulp3, Bmp7, Fgfr1, Deaf1, Dmrt2, Ssbp3, Hoxb6, Kif7, Pdgfra, Dll3, Ripply2, Ptk7, Myf6, Ift140, Vangl2, Tmem107, Dvl2, Mdfi, Mbtd1, Wdr19, Tcf15, Hes7, Six1,
Lfng
